microRNA set: biogenic amine metabolic process (GO:0006576)
Species: Homo sapiens
Database: miEAA, GO Annotations indirect mature

microRNAs (135):
- hsa-miR-5191
- hsa-miR-3682-5p
- hsa-miR-211-3p
- hsa-miR-513c-5p
- hsa-miR-4534
- hsa-miR-302f
- hsa-miR-885-5p
- hsa-miR-491-3p
- hsa-miR-548as-3p
- hsa-miR-4764-5p
- hsa-miR-340-5p
- hsa-miR-6833-5p
- hsa-miR-616-5p
- hsa-miR-3159
- hsa-miR-8082
- hsa-miR-4318
- hsa-miR-4491
- hsa-miR-4678
- hsa-miR-7156-3p
- hsa-miR-450b-3p
- hsa-miR-4436a
- hsa-miR-26b-5p
- hsa-miR-1265
- hsa-miR-891a-3p
- hsa-miR-5011-5p
- hsa-miR-4690-3p
- hsa-miR-4266
- hsa-miR-490-5p
- hsa-miR-641
- hsa-miR-4433b-5p
- hsa-miR-514b-5p
- hsa-miR-4270
- hsa-miR-6859-5p
- hsa-miR-135b-3p
- hsa-miR-5685
- hsa-miR-4289
- hsa-miR-6771-3p
- hsa-miR-513b-5p
- hsa-miR-539-5p
- hsa-miR-382-3p
- hsa-miR-6787-3p
- hsa-miR-3622b-5p
- hsa-miR-3688-5p
- hsa-miR-372-5p
- hsa-miR-6077
- hsa-miR-1287-5p
- hsa-miR-5000-3p
- hsa-miR-7847-3p
- hsa-miR-875-3p
- hsa-miR-5000-5p
- hsa-miR-6847-3p
- hsa-miR-3662
- hsa-miR-4693-5p
- hsa-miR-6757-5p
- hsa-miR-6876-5p
- hsa-miR-4531
- hsa-miR-16-2-3p
- hsa-miR-769-3p
- hsa-miR-3914
- hsa-miR-3916
- hsa-miR-3190-3p
- hsa-miR-124-3p
- hsa-miR-506-5p
- hsa-miR-3977
- hsa-miR-5681b
- hsa-miR-4646-3p
- hsa-miR-3125
- hsa-miR-2681-3p
- hsa-miR-410-3p
- hsa-miR-4752
- hsa-miR-195-3p
- hsa-miR-7154-5p
- hsa-miR-4802-3p
- hsa-miR-186-3p
- hsa-miR-371a-5p
- hsa-miR-206
- hsa-miR-205-5p
- hsa-miR-331-5p
- hsa-miR-339-5p
- hsa-miR-4434
- hsa-miR-373-5p
- hsa-miR-7849-3p
- hsa-miR-190a-3p
- hsa-miR-653-3p
- hsa-miR-6888-5p
- hsa-miR-1277-5p
- hsa-miR-3611
- hsa-miR-7845-5p
- hsa-miR-1252-5p
- hsa-miR-4516
- hsa-miR-500a-5p
- hsa-miR-4713-3p
- hsa-miR-4735-5p
- hsa-miR-3944-5p
- hsa-miR-3617-5p
- hsa-miR-3135b
- hsa-miR-4476
- hsa-miR-3674
- hsa-miR-5703
- hsa-miR-1-3p
- hsa-miR-7-5p
- hsa-miR-1206
- hsa-miR-3187-3p
- hsa-miR-4302
- hsa-miR-1272
- hsa-miR-6818-3p
- hsa-miR-22-3p
- hsa-miR-8060
- hsa-miR-4657
- hsa-miR-96-3p
- hsa-miR-1253
- hsa-miR-644a
- hsa-miR-892a
- hsa-miR-4643
- hsa-miR-3134
- hsa-miR-4441
- hsa-miR-143-5p
- hsa-miR-493-5p
- hsa-miR-624-3p
- hsa-miR-6754-5p
- hsa-miR-8083
- hsa-miR-3163
- hsa-miR-6809-5p
- hsa-miR-6861-5p
- hsa-miR-3121-5p
- hsa-miR-7852-3p
- hsa-miR-4529-5p
- hsa-miR-5580-3p
- hsa-miR-670-3p
- hsa-miR-6516-3p
- hsa-miR-638
- hsa-miR-3668
- hsa-miR-371b-5p
- hsa-miR-613
- hsa-miR-6509-5p
